# NKX2-4 (NK2 homeobox 4)

Organism: Homo sapiens
Source: ChEA3 tissue library, brain
Content: genes co-expressed with the factor in samples of this tissue

Co-expressed genes (300):
RP11-178A10.3, PHKA1P1, MEIOSIN, OR2L8, RP11-125H8.1, HNRNPRP1, GJD3, CAVIN1, KRT80, LAMB3, KRT8P18, KRTAP2-3, C19orf33, SFN, MT1B, NKX2-8, CDKN2A, RHOD, PLEKHG4, MYO1C, ACTG1P1, KRT7, GPRC5A, AREG, BHLHA15,
MST1R, ZNF75BP, NIBAN2, PFN1, SBNO2, MYOF, SHC1, GJB3, MYL9, RP11-530A18.1, CTD-2315A10.1, MYEOV, PIEZO1, TLN1, GAL, FLNA, ICAM1, CTD-2228K2.1, TAGLN2, TOR4A, SLC4A2, AC073410.1, S100A16, WDR1, RP11-508N22.6,
ACTN4, RP11-270F18.2, MCIDAS, QSOX1, TPT1P10, IRAK1, MLNR, ITGB1, PPAN-P2RY11, RP11-301M17.1, FLII, EVPL, TRNP1, EHBP1L1, MYH9, CPA4, HMGA1P5, ACTN1, TNFRSF12A, VARS1, LRRC59, OSMR, ITPR3, FOXE1, RCN3,
TXNRD1, PKM, ITGA3, TMEM238, LY6G6C, GREM1, SACK1H, KIFC3, EIF5A, CD151, RP13-1032I1.10, CTD-2026D23.1, TGM2, G6PD, LY6K, MISP, TERT, FLNB, PVR, FSTL3, CTD-2542C24.14, THBS2, SLC16A3, CBLC, ARPC1B,
THBS1, BMP1, RHOF, CAV2, SDC1, CPA3, CTAGE8, IGSF23, C1orf116, NNMT, NFKB2, SEMA4B, CTHRC1, XXBAC-BPG246D15.9, PLAU, TSPO, C11orf86, PXN, CAPN2, PYGL, HMGA1, TXNDC5, TPM2, BCL9L, RP11-468N14.5,
PKP3, CST6, KRT16P2, COL4A1, P4HB, CXCL12, TPTE2P3, SLC7A5, MARVELD1, XAGE1A, SLC52A2, GIPC1, NHLH2, HDGF, EIF3B, NCLN, FLNC, PERM1, PPP1R14B, JPH2, YBX1P7, CDA, ATP8B1, SENP8, ZYX,
CTB-102L5.4, LASP1, BNC1, INHBA, FN1, CERS2, EIF4G1, RP11-532F6.2, PLEKHN1, RP11-253M7.3, SCARF2, SYDE1, ZSCAN9, TACSTD2, RTL3, CDCP1, COL4A2, PYCR1, SURF4, LIF, OR10A3, CRIM1, TAX1BP3, EFHD2, ZBTB45P2,
KRT17, TM4SF1, PRAME, IGFBP7, MICC, PLOD2, SLCO1B3, S100A2, SQOR, TPM4, LMNB2, ADAM15, TGFB1, KDELR3, TAGLN, MEDAG, RAB34, TNFRSF10D, ASPH, LRP10, IER3, RAVER1, IL24, RPS6KA4, HCG4P7,
CDC42EP1, SLC1A5, NTMT2, GALNT2, SERPINH1, NOL6, CSPG4, P2RY2, MFGE8, RPS2P5, RP1-128O3.5, HOXC11, GKN2, NTN4, GNG12, DPP9, ACTB, RHOC, TSSK5P, PLP2, FGFBP1, RP11-573D15.1, ESYT1, LOXL1, LAMC2,
EPHA2, CNN1, EPS8L2, VCP, EMILIN1, MYOCD, PDLIM7, NKX2-6, MGAT2, S100A11, GRN, FOSL1, TBC1D2, TUBB4B, DAPK3, RRBP1, EHD2, FRMD6, ARHGEF5, RUNX3, MGAT4B, LTBP2, PAPSS2, TICAM1, COPZ2,
QRFP, EVA1B, GATA6, LGALS1, SRXN1, COL5A2, MXRA8, GANAB, ITGA11, VASP, MTA2, TRIM28, CHPF, MSN, SPOCD1, CDKN2B, PITX2, HDLBP, CNN2, NPLOC4, KLB, PSMD2, TGFB1I1, TUBA1C, SENP3-EIF4A1,
GALNT10, VCL, TNFRSF1A, FURIN, LOXL2, SEC61A1, RPSAP71, CALR, ZNF469, BLTP2, MSC, RPL7P28, EIF4A1, KRT19, RP11-443P15.2, FBN1, LRP5, ADAMTS12, NUP188, SACK1G, ADGRG6, NGF, TMCO4, ALDOA, FOSL2
